GO term: indole-3-acetate beta-glucosyltransferase activity
Species: Arabidopsis thaliana
Database: Gene Ontology annotations
Description: Catalysis of the reaction: (indol-3-yl)acetate + UDP-D-glucose = 1-O-(indol-3-ylacetyl)-beta-D-glucose + UDP.
Identifier: GO:0047215
Synonyms: UDP-glucose:indol-3-acetic acid glucosyltransferase activity
Parent terms: is a UDP-glucosyltransferase activity
Aspect: molecular function
Evidence codes: IDA direct assay; IEA electronic annotation

Genes annotated directly (3):
- UGT75B1 (UDP-glucosyltransferase 75B1): enables, IEA
- UGT75B2 (UDP-glucosyl transferase 75B2): enables, IEA
- UGT84B1 (UDP-glucosyl transferase 84B1): enables, IDA PMID:11042207
